Organism: Homo sapiens
Source: miEAA, NPInter mature

microRNAs (17):
- hsa-miR-106a-3p
- hsa-miR-106b-3p
- hsa-miR-1249-3p
- hsa-miR-134-5p
- hsa-miR-145-3p
- hsa-miR-184
- hsa-miR-20b-3p
- hsa-miR-3118
- hsa-miR-34a-3p
- hsa-miR-449a
- hsa-miR-449b-3p
- hsa-miR-488-3p
- hsa-miR-491-3p
- hsa-miR-519d-3p
- hsa-miR-526b-3p
- hsa-miR-874-3p
- hsa-miR-93-3p

microRNA set: NONHSAG032317
